# cel-miR-2209c

Organism: Caenorhabditis elegans
Source: TargetScan Worm 6.2
Method: predicted from conserved seed matches in 3' UTRs; 8mer sites are usually the strongest, then 7mer-m8 and 7mer-A1

Predicted targets with a conserved site (132):
ain-1, alg-1, ape-1, atf-2, atf-6, bus-24, bus-5, C02D5.2, C05C9.1, C24H10.3, C25F6.6, C46G7.1, cdh-12, cdk-12, che-10, cisd-3.1, col-167, col-168, col-81, cutl-28, cyb-1, D2005.6, dnj-24, dre-1, ephx-1,
ergi-3, F26A10.2, F31F7.2, F39H2.3, F46C8.8, F49E11.2, F52A8.3, F56B3.2, F58G1.7, F59B10.2, gei-13, gfat-1, gfat-2, gpa-7, gyg-1, H12D21.9, hot-4, hot-9, hsp-6, ifg-1, ile-1, inx-1, jamp-1, K01A6.6, kin-2,
kin-29, lex-1, lgc-39, lim-9, lin-31, lin-42, lit-1, lron-3, M03E7.2, M04F3.4, magu-2, mbk-2, mca-3, mop-25.2, msa-1, nas-14, nhr-45, nish-1, nlr-1, noca-2, npp-10, npp-27, nssp-20, nssp-70, nsy-1,
oac-46, pat-9, pde-4, pes-8, phosphatase, pifk-1B, plpr-1, protease, ptc-1, pxl-1, qua-1, R04B3.3, R11G1.1, rabi-1, rol-8, romo-1, rpm-1, rpn-8, scbp-2, sec-61.A, set-2, sgt-1, smoc-1, srap-1, sto-6,
T08G11.3, T09B9.4, T10B5.10, T25D10.4, tag-68, tmc-2, tpan-1, trpp-9, trx-3, twk-13, twk-2, twk-24, twk-44, twnk-1, unc-105, unc-70, unc-9, unc-96, usp-4, vab-1, W01C8.5, W03G11.4, W07A12.4, Y47D7A.13, Y49G5B.1,
Y67D8C.9, Y97E10C.1, ZC247.1, ZC84.6, ZK652.8, ZK757.2, ZK829.9
